mitotic sister chromatid cohesion, centromeric
Sus scrofa, Gene Ontology annotations

The cell cycle process in which centromeres of sister chromatids are joined during mitosis.

Identifier: GO:0071962
Synonyms: centromeric mitotic sister chromatin cohesion; mitotic sister chromatid cohesion at centromere; sister chromatid cohesion at centromere at mitosis
Parent terms: is a mitotic sister chromatid cohesion; is a centromeric sister chromatid cohesion
Aspect: biological process
Evidence codes: IBA biological aspect of ancestor; IEA electronic annotation

Genes annotated directly (3):
- NAA50 (N-alpha-acetyltransferase 50, NatE catalytic subunit): involved in, IEA
- SGO1 (shugoshin 1): involved in, IBA; IEA
- SGO2 (shugoshin 2): involved in, IBA
